Gene set: ACCN4
Species: Homo sapiens
Database: Enrichr library BioPlex 2017
Set type: proteins that physically interact with the named protein or belong to its complex
Resource: http://bioplex.hms.harvard.edu/

Genes (39):
- ADCY3 (adenylate cyclase 3)
- POMT2 (protein O-mannosyltransferase 2)
- DIPK1A (divergent protein kinase domain 1A)
- PACC1 (proton activated chloride channel 1)
- HLA-C (major histocompatibility complex, class I, C)
- TMPPE (transmembrane protein with metallophosphoesterase domain)
- HLA-B (major histocompatibility complex, class I, B)
- CISD2 (CDGSH iron sulfur domain 2)
- PDZD8 (PDZ domain containing 8)
- TMEM231 (transmembrane protein 231)
- ITPRIP (inositol 1,4,5-trisphosphate receptor interacting protein)
- EIF2AK3 (eukaryotic translation initiation factor 2 alpha kinase 3)
- TMX2 (thioredoxin related transmembrane protein 2)
- GLB1L2 (galactosidase beta 1 like 2)
- BSCL2 (BSCL2 lipid droplet biogenesis associated, seipin)
- LSR (lipolysis stimulated lipoprotein receptor)
- GLRB (glycine receptor beta)
- HSPA14 (heat shock protein family A (Hsp70) member 14)
- ALG12 (ALG12 alpha-1,6-mannosyltransferase)
- UPK3BL1 (uroplakin 3B like 1)
- OSBPL8 (oxysterol binding protein like 8)
- UFSP2 (UFM1 specific peptidase 2)
- PGAP6 (post-GPI attachment to proteins 6)
- POMGNT1 (protein O-linked mannose N-acetylglucosaminyltransferase 1 (beta 1,2-))
- GABRB3 (gamma-aminobutyric acid type A receptor subunit beta3)
- ALG9 (ALG9 alpha-1,2-mannosyltransferase)
- NETO2 (neuropilin and tolloid like 2)
- SGPP1 (sphingosine-1-phosphate phosphatase 1)
- CLPTM1 (CLPTM1 regulator of GABA type A receptor forward trafficking)
- MANEAL (mannosidase endo-alpha like)
- ATP2A3 (ATPase sarcoplasmic/endoplasmic reticulum Ca2+ transporting 3)
- CNNM1 (cyclin and CBS domain divalent metal cation transport mediator 1)
- TMBIM6 (transmembrane BAX inhibitor motif containing 6)
- TSPAN6 (tetraspanin 6)
- FBXO2 (F-box protein 2)
- ABCA3 (ATP binding cassette subfamily A member 3)
- LRP12 (LDL receptor related protein 12)
- CHST10 (carbohydrate sulfotransferase 10)
- TXNDC15 (thioredoxin domain containing 15)
